Organism: Mus musculus
Source: DIANA-TarBase v9

Targets supported by HITS-CLIP (6):
- Slc38a10 (solute carrier family 38, member 10)
- Rest (RE1-silencing transcription factor)
- Dazap2 (DAZ associated protein 2)
- Rad18 (RAD18 E3 ubiquitin protein ligase)
- Lnpep (leucyl/cystinyl aminopeptidase)
- Mal (myelin and lymphocyte protein, T cell differentiation protein)

microRNA: mmu-miR-7053-5p
